Organism: Danio rerio
Source: Gene Ontology annotations
Aspect: biological process
Evidence codes: IMP mutant phenotype

Genes annotated directly (1):
- prdx1 (peroxiredoxin 1): acts upstream of or within, IMP PMID:29518406

Further genes annotated to more specific terms (72):
- ada (adenosine deaminase)
- agtpbp1 (ATP/GTP binding carboxypeptidase 1)
- akap10 (A-kinase anchoring protein 10)
- batf (basic leucine zipper ATF-like transcription factor)
- ccr2 (C-C motif chemokine receptor 2)
- cd209 (CD209 molecule)
- cd58 (CD58 molecule)
- cd79a (CD79a molecule, immunoglobulin-associated alpha)
- cd79b (CD79b molecule, immunoglobulin-associated beta)
- cd83 (CD83 molecule)
- cd86 (CD86 molecule)
- cftr (CF transmembrane conductance regulator)
- chd7 (chromodomain helicase DNA binding protein 7)
- chtf18 (CTF18, chromosome transmission fidelity factor 18 homolog (S. cerevisiae))
- clnk (cytokine-dependent hematopoietic cell linker)
- cracr2aa (calcium release activated channel regulator 2Aa)
- cracr2ab (calcium release activated channel regulator 2Ab)
- cxcr2 (C-X-C motif chemokine receptor 2)
- cxcr3.2 (C-X-C motif chemokine receptor 3, tandem duplicate 2)
- dnmt1 (DNA methyltransferase 1)
- eps15l1b (epidermal growth factor receptor pathway substrate 15 like 1b)
- fpr1 (formyl peptide receptor 1)
- gemin5 (gem nuclear organelle associated protein 5)
- gpr183a (G protein-coupled receptor 183a)
- gpr183b (G protein-coupled receptor 183b)
- hsh2d (hematopoietic SH2 domain containing)
- ifng1r (interferon gamma related)
- ifnphi3 (interferon phi 3)
- ikzf1 (IKAROS family zinc finger 1 (Ikaros))
- il12rb1 (interleukin 12 receptor subunit beta 1)
- il1b (interleukin 1, beta)
- il7r (interleukin 7 receptor)
- jak1 (Janus kinase 1)
- jak3
- kita (KIT proto-oncogene, receptor tyrosine kinase a)
- kitb (KIT proto-oncogene, receptor tyrosine kinase b)
- lsm8 (LSM8 homolog, U6 small nuclear RNA associated)
- myd88 (MYD88 innate immune signal transduction adaptor)
- pak1 (p21 protein (Cdc42/Rac)-activated kinase 1)
- plxna1a (plexin A1a)
- prf1.5 (perforin 1.5)
- prf1.7 (perforin 1.7)
- prkcbb (protein kinase C, beta b)
- prkdc (protein kinase, DNA-activated, catalytic subunit)
- ptena (phosphatase and tensin homolog A)
- ptenb (phosphatase and tensin homolog B)
- ptger4a (prostaglandin E receptor 4 (subtype EP4) a)
- rabl3 (RAB, member of RAS oncogene family-like 3)
- rag1 (recombination activating 1)
- rag2 (recombination activating gene 2)
- relb (RELB proto-oncogene, NF-kB subunit)
- rnf168 (ring finger protein 168)
- rnf8 (ring finger protein 8, E3 ubiquitin protein ligase)
- rpl10a (ribosomal protein L10a)
- runx1 (RUNX family transcription factor 1)
- sanbr (SANT and BTB domain regulator of CSR)
- sart3 (spliceosome associated factor 3, U4/U6 recycling protein)
- sbno2a (strawberry notch homolog 2a)
- sbno2b (strawberry notch homolog 2b)
- sgsh (N-sulfoglucosamine sulfohydrolase (sulfamidase))
- si:ch211-207g17.3 (si:ch211-207g17.3)
- si:ch73-109i22.2 (si:ch73-109i22.2)
- si:ch73-40a2.1 (si:ch73-40a2.1)
- si:dkey-11f4.16 (si:dkey-11f4.16)
- slc39a6 (solute carrier family 39 member 6)
- slc39a7 (solute carrier family 39 member 7)
- snapc3 (small nuclear RNA activating complex, polypeptide 3)
- spi1b (Spi-1 proto-oncogene b)
- stat5a (signal transducer and activator of transcription 5a)
- syk (spleen tyrosine kinase)
- tyrobp (transmembrane immune signaling adaptor TYROBP)
- upf1 (UPF1 RNA helicase and ATPase)

GO term: leukocyte activation
A change in morphology and behavior of a leukocyte resulting from exposure to a specific antigen, mitogen, cytokine, cellular ligand, or soluble factor.
Identifier: GO:0045321
Synonyms: immune cell activation; leucocyte activation
Parent terms: is a cell activation; is a immune system process
Child terms with annotated genes: leukocyte activation involved in inflammatory response (1); myeloid leukocyte activation (18); leukocyte activation involved in immune response (23); lymphocyte activation (53)
